Organism: Homo sapiens
Source: ChEA3 tissue library, heart
Content: genes co-expressed with the factor in samples of this tissue

Co-expressed genes (299):
KLF12, MEF2A, RNF144A, ERBB4, PPP1R9A, DGKH, CSRNP3, RAPGEF2, CCDC141, SETDB2, L3MBTL4, CTNNA3, MPDZ, ATF7IP, CRYBG3, SPHKAP, BLTP1, SYDE2, ZFYVE16, GPRIN3, LNX2, LPP, SENP7, QKI, CORIN,
PALM2AKAP2, POPDC1, LNPEP, PCM1, XPO4, C3orf70, TMEM106B, AGO4, PSD3, ESRRG, TOP2B, ANK2, SLK, TRMT9B, ATE1, SNX13, NLGN1, SORBS2, SP4, MLH3, MYO9A, HIPK3, PEG3, TUT4, PURB,
ARHGAP5, GAB1, SPTBN1, HDAC9, ZNF594, DZIP3, RP11-415I12.2, DENND1B, UBR1, KLHL24, ZBTB44, INPP4B, CEP192, PTAR1, STK33, ILDR2, MITF, KCNQ3, ELF2, EDNRA, WDFY3, ADGRL3, COL21A1, STOX2, ATP8A1,
GAS2, PTBP2, STRN, DMD, ABHD18, LPAR3, ZBTB10, LCLAT1, ITSN2, ZNF91, EEIG2, FAM135A, ZNF776, SAMTOR, KCNA4, TMEM170B, DPY19L1P1, SLC27A6, SSBP2, GUCY1A2, KRABD2, ZNF436, CNKSR3, ZNF33A, CENPC,
LIN7A, HECW2, VPS8, DOP1A, TNRC6B, LDLRAD4, PLCXD3, ZFX, BDP1, RP11-849F2.7, ZNF780B, JMJD1C, TASOR, ATAD2B, PANK3, TFDP2, SLC8A1, SCAF11, NR2C2, CEP350, ANKRD36, MARCHF6, UBN2, MKLN1, MTR,
NCOA2, PKN2, TCEANC2, RICTOR, FEM1B, RASAL2, NRK, SPG11, CACNB2, FILIP1, ZDHHC15, IL17RD, FRMD4B, ZNF99, CLK4, C9orf72, STRIP2, ZNF12, NBAS, TRPM7, KLHL13, ZNF772, ZNF527, VPS54, MGAT5,
COL24A1, PLCL2, IKZF2, LRRTM3, SYNE2, PDLIM5, PHC3, ZSCAN30, PPARGC1A, ABI2, ZNF559, CLEC2D, RBM24, AGO3, CCDC88A, MBD5, CEP43, CNTRL, ZKSCAN3, ZNF431, TBX20, RALGAPA1, ZNF254, MBOAT1, SYCP2,
PRLR, N4BP2L2, BMPR2, ZNF248, MAP3K2, SLC9C1, PDS5B, STAG1, ZNF644, ZNF562, MTSS1, SIPA1L2, DYRK1A, BARD1, ALS2, UBR3, MATCAP2, RIC8B, EMSY, DENND5A, ZBTB41, EPM2AIP1, DENND5B, CCNT2, SEPSECS,
PHACTR3, ARPIN, HECTD1, ERMP1, RANBP17, KIF13A, PPP1R3B, CASD1, PJA2, ALPK2, APC, FGF13, TDRD3, GAS2L3, NEBL, MRPS30, IL1RAPL1, ZFP14, ZBTB25, PPP1R12B, N4BP2, RP11-213G2.3, ZNF606, RTTN, OXR1,
RCSD1, SMAD5, TBL1XR1, ASH1L, KIAA0825, SETX, TNNI3K, SPATA7, ATM, PLCB4, DLG2, RBAK, RNF19A, PCDH9, ZNF445, CYP39A1, PPP2R3A, TBC1D4, RNPC3, PLD1, PBX1, GOLIM4, HFM1, LIN9, FOLH1,
CEP70, SWT1, LTBP1, ZNF84, NHLRC3, ZFP3, BMPR1A, LNPK, PIK3CA, KMT2C, FIGN, ZNF480, AGL, COL6A6, ERCC6L2, CNTLN, ZYG11B, CDKAL1, PCNX1, BCL11A, CDKL5, FNIP1, ATXN1, ETV1, ZC3H12C,
INTU, AFAP1L1, TRPC1, PHF7, PTPN21, STK3, HACE1, UNC45B, ZDHHC17, DIXDC1, CPEB3, ZNF418, NFIB, ZNF429, RAPGEF6, DENND4C, BIRC6, RNF150, KBTBD2, PKDREJ, PDIK1L, KAT6B, USP28, PLXNC1

Transcription factor: ZNF704 (zinc finger protein 704)
